Secondary Adrenal Insufficiency
Homo sapiens, Harmonizome dataset DisGeNET Gene-Disease Associations

Link: https://www.disgenet.org/browser/0/1/0/C0948387
Set type: disease
Association: gene-disease associations curated from genetic association studies
Measurement: genetic association by data aggregation from genome-wide association and other genetic association studies

Genes (19):
NFKB2, SERPINE1, IARS2, SSTR5, BRAF, CTNNB1, ADIPOQ, CRH, PCSK1, GCG, RBM28, NHS, CRHR1, CETP, GLI3, RALGAPB, SERPINB2, POMC, TBX19
